# WT1 (WT1 transcription factor)

Organism: Homo sapiens
Source: ChIP-Atlas target genes
Method: ChIP-seq peaks within 1 kb of the transcription start site, averaged over public experiments; at most 1,000 genes are listed

Genes ranked by mean peak score (1000):
PGK1, MTRNR2L2, MTRNR2L8, TAGLN2, ZSCAN18, ETS2, TBXAS1, WDR74, SPATA17, GPATCH2, ASMT, CDC42BPA, BRD2, TUBA1C, WNT3A, SLC29A4, MOB2, DRC8, OR2T5, EFHD1, JUND, OSR2, SIRT4, APOL2, ZNF474,
LRRC4B, OR2T29, ECT2, SYT2, CCDC57, ARID5B, FLVCR1, SPATC1L, CLIC4, DMRTC1, HOXB3, MYO1C, ADAR, SLC25A45, SH3BP5L, SLC22A4, CFAP126, ANKDD1B, HEXB, PRRX1, DYNLT4, BTBD19, SCNM1, LYSMD1, SPOCD1,
IQCJ-SCHIP1, IQCJ, RIT1, VWA7, ITGB1BP1, CPSF3, ADAMTSL2, MYADM, TNFAIP8, RASAL1, TPM3, P2RX6, KALRN, RGPD2, RGPD1, ZDHHC12, HIBADH, PPOX, KREMEN2, EIF3E, TBC1D22A, RAB7A, STAT1, SYT12, SPOP,
ANP32E, CREB3L2, OR2T33, ERICH6, POLDIP3, CENPM, EFCAB14, KLF2, BHLHE40, CCND2, TRIB1, YLPM1, FAM53B, CEP63, ANAPC13, LEF1, PPP1R15A, LENG8, TGFB2, PANK1, DUSP6, DPH1, AHNAK, MNS1, TMEM94,
CAMKK1, NFE2L2, SLC60A2, LTBP4, TOPORS, TZMP1, ARHGAP24, ABCC9, CMBL, TSC22D4, FYN, CACNB3, MOK, PABIR3, PABIR2, CFAP54, MARK1, TGIF2-RAB5IF, TGIF2, ADORA2A, CREB5, PAM, CELF3, EFNA3, ZFP14,
RRAS2, C12orf57, NEBL, MEF2C, MRPL55, MLF1, ESYT1, PDE4A, GNAL, RHBDD2, KLK6, HTR3A, RFX1, CLMN, CFAP43, SPRY2, KLHL18, KIF9, PRRC2A, BRWD1, CST3, EFHC1, RBSN, RSRC1, HDHD5,
ZNF487, CIMAP1C, BTN2A2, RBBP5, CRY1, PRKN, PACRG, TOMM34, SOX2, OTULINL, CHI3L1, SNTB2, MFSD6, MCUB, CENPF, SLC25A28, RIMOC1, KCTD2, ATP5PD, FOXJ1, RNF19A, CSRNP1, TNXB, ZNF576, IRGQ,
ELL2, TCP11L2, SNRNP35, TRAPPC9, QSER1, GRHL2, YTHDF2, HES1, CDK14, PPP1R9A, WFIKKN1, SLC26A7, RASSF5, HOXB4, PGBD5, NXPH4, CIMAP3, MLF2, RRAD, CENPH, SLC41A1, ETV4, PCIF1, TBL1X, CNOT2,
NR4A2, TMEM67, NKX6-3, WWTR1, FUOM, HOMER1, ZBTB40, SYNJ2, ZPBP2, RUSC1, BCL2L2-PABPN1, BCL2L2, RAD52, SNAP47, CEP170B, GTSF1, EIF2D, OPRL1, NUCKS1, TMEM59, ASTN1, GBP3, ZNF786, SMC1B, RIBC2,
CRTC2, HLA-DMB, IL6R, ZNF687, SMIM14, PRR3, SMPD1, DDX3X, PHOSPHO2, CFAP210, DSTYK, ZFYVE1, DHRS3, DENR, MTF2, ITFG2, IFI27L2, FRAS1, CCDC107, CREM, PRKG1, RPS2, MTUS1, LBH, RBM47,
MIA3, PTGS1, DPF1, NRL, DCAF11, E2F6, KLHL38, CACUL1, ST3GAL6, PDCD11, ATP5MK, GGT5, EXPH5, NCOA2, ZNF608, NRCAM, SLC9A8, UBE2L3, CEP85L, NUF2, SMG5, SELENOW, PDE4DIP, MYH10, MTRNR2L9,
HOXC5, TIAM1, PRUNE1, POR, MINDY1, UBE2I, GTF2H4, SALL2, RRP12, TM9SF4, UBE2D3, TOR2A, NME1-NME2, NME1, ASPH, NAGA, IL17F, SLC30A6, RASSF9, RNF168, STAU2, NFIC, IGSF9, IRX5, COQ8A,
ZBTB4, POLR2A, SKIDA1, BFSP1, WBP2, NAV1, BICD1, PAXBP1, PTMS, SPAG1, MDM4, MMAA, GSN, CEP83, HNRNPF, ISYNA1, CDK12, GFRA3, SDE2, CDC50A, NUP155, PARP8, HOXA9, RUNX1T1, GUK1,
ANGEL2, MACIR, HSBP1L1, PAMR1, DDX50, SNX9, DPY30, SGK3, ZNF3, PPP3CB, KLF4, PCNT, C21orf58, POGZ, TBC1D16, SHKBP1, CCDC40, DYDC2, COX20, PABPC1, IPO4, CACNB2, IL9, TNS2, RNF19B,
OGA, BRPF1, TNFRSF19, AURKAIP1, ISL2, STIP1, FXN, FUZ, TOB2, SYCN, BSPH1, INTS9, HMBOX1, SLC12A2, PTGER2, SMPD4, MZT2B, EDARADD, NRSN2, GPRC5C, TTLL5, SKIC3, MRC2, ERG28, ARSK,
RBM34, FAM76A, LAMA4, CNOT3, RPL35A, DRC9, PAIP2, PHOX2B, HMGCS1, SLC25A32, ISG20, DCAF13, OLIG2, SCAF11, PSIP1, KIAA1217, MARCHF8, TPPP3, KDM3A, RPS6KA5, RPL27, DGLUCY, DNAJB12, SIRAL2, KRT10,
ITPKC, COQ8B, METTL15, KIF18A, AP2M1, TRIAP1, PTP4A3, IBA57, HDGFL2, ADRM1, UBE2Z, PKM, LMNA, RABGAP1L, SPAG16, KAT7, LRP6, RRP15, CHD8, PKIB, DDT, GPSM3, TRIP6, ZC3H6, METTL1,
EEF1AKMT3, DUSP13B, ARL4A, HEXIM1, MAD2L1BP, FRK, GFI1B, KLHDC8A, CD55, SRCAP, LOC730183, C10orf67, TNFAIP1, PNKD, IFT20, CACHD1, BCORL1, CELF4, MRPS21, GRB7, CISD2, ATG2A, TEP1, HDDC2, RGS9,
TSLIG3C, ZNF331, LIMS1, DUSP10, SRSF7, INTS4, PMAIP1, MRPS18B, KIRREL1, WASHC5, SF3A3, NSMCE2, UBE2E2, NTAN1, INKA2, IL5RA, KIAA0319, OLFM2, TNFAIP3, PRORP, PPP2R3C, IRF6, HOXA3, PRSS8, TEF,
TSC1, CACNB4, CALM2, AVPI1, SSBP1, RPS19, PLK4, BMI1, TLE3, H2BC21, H2AC20, C1QTNF7, SMC1A, RIBC1, PRR5L, KITLG, GSTT2B, GSTT2, RETREG2, CNPPD1, ZSWIM6, NSD3, CCNG2, HOXB9, GOLGB1,
FAM3C, CHD1, BAIAP2L1, TRDMT1, MSH5, BTG1, MICAL2, FAM13A, TDP2, SPRY3, ACOT13, IRAK1BP1, C1orf74, RSPH3, EBF1, DNAJC6, CCNT1, BTBD3, PTPDC1, NDUFS7, H2AC19, H2AC18, MAPRE2, YPEL5, STAT6,
BMF, SLC50A1, C1QL4, TMEM37, MED14, PROCR, GGPS1, ARID4B, ANKRD13B, HCN3, UTP3, DDX39B, PSENEN, PGAP1, NPAS1, CCNL1, AAMP, DNPEP, WHR1, DXO, NAGK, POLR2J3, SLC3A2, YWHAB, SCGB1D2,
ZNF76, CBFA2T2, DYNLT1, PHF8, MAK, ADGRG1, PTCH1, SAMD13, ETV3, CSNK1E, UPK1B, PLAGL1, HNRNPUL1, ANK3, NOL4L, KCNH4, ZNF33A, DLX4, CNTRL, CADM1, C5, H2AC21, MCOLN3, FOXO6, ERBB3,
GNG12, PAGR1, PBX2, DGKZ, AMPD3, PIMREG, ACBD3, ARNT, WTIP, TMEM164, NDUFS3, KBTBD4, DENND1B, CFAP298-TCP10L, CFAP298, HOXB13, TMEM181, USP35, KCTD21, SUN1, VPS33A, CDK18, AP2S1, UST, MUC1,
FRZB, DIAPH1, LY6K, SBF2, NCAPH2, LMF2, POLG, LGALS8, ZNF503, MALT1, MPC2, DCAF6, PTPRG, ZBTB7C, MCL1, KLHL13, TRIP12, TMEM50B, TBL1XR1, FBXO36, HS3ST3B1, SEPTIN5, PRRX2, KLHDC10, INPP5F,
TMEM222, PRUNE2, AURKC, CAST, ATF6, KIF22, EXD1, CHP1, ZCCHC3, ZNF160, FRMPD2, CFAP45, DCLK1, CHD3, DSTN, S100A2, PNMA8B, TIPIN, RAD23B, ACVR1, ZNF24, TOGARAM2, COL4A4, COL4A3, KLHL20,
HOXC13, OBSL1, INHA, GBA1, TDRKH, PKDCC, ATOSA, BZW1, PTP4A1, C1RL, KCNRG, CAMK2D, INAFM2, AMH, MEX3C, ARHGAP5, FGFR2, KPNB1, HPSE, ZNF829, ZNF568, ATP6V0A2, RBM8A, TIGAR, ENTPD5,
BBOF1, AHCYL1, RASA3, WASHC2A, TRAF3IP3, STOML2, PRKAR1A, INTU, FBXO41, MME, TDP1, METTL24, EFCAB11, PRDM10, ACOT9, H4C3, PTPN21, ILF2, RASSF6, SMARCD2, RBMS2, HLA-DQA1, RTN4RL1, OR2L13, TYW2,
EGR1, CEP126, PRCD, VPS26C, PSMC4, TMED8, TLE4, CMKLR2, VPS72, SIX2, PLA2G15, KMT5C, GGNBP2, TIGD1, PLK3, EIF4E2, RNF43, PAFAH2, NUP54, NEURL2, CTSA, MDK, MTR, DNAJC27, TEX19,
SLC1A3, RBFOX2, DNAH7, CHD1L, DYNC2I2, USP32, USP16, TMEM74, AQP11, SLC44A4, TATDN3, NSL1, H4C4, CEP131, FHAD1, IQCH, GTF2H2C_2, AAGAB, TMCC3, CLSTN1, VEPH1, NDRG2, ARHGEF40, LCORL, JMJD4,
ILF3, ZBTB18, SSTR3, EIF2S3, TOR1A, GADD45B, GTF2IRD2B, HES4, CRNDE, MBNL2, WDR25, WARS1, SMG8, SLC24A1, INTS14, CAMK2N1, CA5B, OR1N2, CZIB, STX18, IGDCC4, SLC7A2, GFY, DDX5, PPP1R12B,
MSRB2, ENAH, UMAD1, ETHE1, GNB2, PIM1, MTRNR2L10, MOV10, YEATS4, STAT3, COL13A1, C2CD5, HEXIM2, WDR35, GSTA5, GCNT2, USP54, SNRPB2, NIPBL, ZC3H11A, DSE, ATAD2, BLVRA, RCCD1, FOXG1,
NMRK2, DYNLRB2, RBL1, VTA1, TEKT1, PSMF1, NMBR, SEMA6A, GET1, DNAL4, POLR3G, MBLAC2, GNL1, EYA1, ZNF260, FLOT1, CUL4B, TMBIM4, FAN1, KDM5C, CNOT6L, TPT1, SLC1A4, RPL37, GNAI2,
ZNF221, DYRK3, SSBP2, INTS7, GTF2H2C, DTL, CDC23, TNFSF18, SUGT1, COX10, ZBTB45, RNF125, MSMO1, ATP5MC1, ABCB10, ST3GAL2, SECISBP2, COX16, FSTL1, COA6, VEZT, FGD6, SP8, MICU1, RXFP4,
NXT1, ITSN1, CRYZL1, CCDC149, TSEN2, FAM53C, CDC25C, LAMP1, FAM20C, TAPBP, IREB2, SMG7, WDR13, TOR1AIP1, METTL23, JMJD6, CELF2, IGF2BP1, UBQLN1, NDUFB3, H4C15, H4C14, HYCC2, KBTBD7, PRR19,
PAFAH1B3, MPDU1, LOC100996842, TRAF3IP2, SERPINB8, GABPB2, NFYC, EFNA5, RFX3, ELP5, CTDNEP1, CGA, TMEM63C, SUZ12, LZTS3, RCAN1, TRAF4, SGPL1, IL4I1, SIX4, SYNCRIP, LARP1, HOXA2, RAI14, DNAJB4,
SMIM13, PLAUR, TMEM71, LPCAT3, NOTCH2NLC, UTP25, SLC39A11, PNPLA8, NR4A1, LPCAT4, TES, SRP9, RPP30, EIF1AD, BANF1, ZNF497, SLFN11, S100A11, PRKAB2, PDGFA, NKIRAS1, GABARAPL2, WDR36, KLHL25, PHACTR2,
MAP3K9, RAB11A, KAZN, GPR162, CDC42, PHB2, CLTC, TAF13, MRPL38, UBE2B, TFAP2A, TBC1D30, SEMA4D, GNS, CDKL3, CA11, AHCTF1, TMEM92, NANP, GTF2H2, TASOR, LHX4, B3GAT3, VAX2, MEPCE,
KMT2D, GPRC5A, LYST, EXOC6, TFAM, OTUD7B, MCM7, AP4M1, SLC4A2, SETD5, MXRA7, LMO4, LYPD5, SLC24A4, RPL12, PSMD5, PPFIBP1, LRSAM1, KIF27, DCP1A, CREBL2, LIN7A, IRGM, TXNIP, POLR3E,
YTHDC1, N4BP2L1, BDKRB2, UBC, EXOC2, COTL1, SPATA13, GHR, WDR43, MTMR3, AFDN, PDE4B, DYRK1B, USPL1, IFT70A, TSPYL4, HMGB1, SULT1C2, A2M, SPACA6, PDK2, IFTAP, CUL3, ATP2B1, ZSWIM4
